PRKCA-AS1
Homo sapiens, Enrichr library lncHUB lncRNA Co-Expression

Set type: genes whose expression correlates most with the named gene across public RNA-seq samples
Resource: https://amp.pharm.mssm.edu/lnchub/

Genes (100):
PBOV1 NKTR TAS2R19 OCLM TRIM13 TET2 LCOR USP45 ANKRD61 ZNF207 ZNF124 ANKRD36B ZNF292 GCNT7 TMPPE ZDHHC21 VPS13A SUMO4 SLC30A7 PHC3 NABP1 NFAT5 GPR52 PUS7L INO80D
TAS2R13 VPS13B GPR82 ATAD2B ZNF451 SMG1 PRSS48 AGO3 SPDYE2 TAS2R43 OR2D3 TAS2R20 GDAP2 SPATA31G1 BAZ2B ZBTB37 RBM12B ZNF460 SPDYE16 ANKAR BRWD1 SPDYE5 USP34 NHLRC2 KCNRG
SHPRH EBLN2 OR13H1 NUFIP2 VMP1 BIRC6 TAS2R3 SLC60A2 TAS2R30 N4BP2L2 RC3H1 HAPSTR1 BTBD18 TAS2R50 MBD5 ZNF518A GPR18 RASA2 SPDYE2B HELZ ZNF81 MYSM1 FSIP2 ETDC TAS2R4
WDR74 SLC9C1 ZNF852 VPS13C TAS2R31 HYCC2 TAS2R46 TNRC6B ANKRD36 SPDYE6 RBM15 TYW5 DGKH UBN2 ZNF782 SPDYE1 MAP3K2 NEBL ZNF808 LDHAL6B C11orf65 NOTCH2NLA POU5F2 KMT2C ANKRD36C
